Transcription factor: MED1 (mediator complex subunit 1)
Species: Homo sapiens
Database: TransmiR v3, ChIP-seq

Level 1: binding at a predicted promoter (409):
hsa-mir-4729 hsa-mir-3913-2 hsa-mir-4726 hsa-mir-12114 hsa-mir-5190 hsa-mir-11400 hsa-mir-4284 hsa-mir-568 hsa-mir-548h-2 hsa-mir-1225 hsa-mir-10526 hsa-mir-5693 hsa-mir-3648-1 hsa-mir-6724-4 hsa-mir-6724-1 hsa-mir-663a hsa-mir-12115 hsa-mir-548h-1 hsa-mir-10525 hsa-mir-8087 hsa-mir-1470 hsa-mir-3074 hsa-mir-3674 hsa-mir-4776-2 hsa-mir-4476
hsa-mir-3975 hsa-mir-548h-5 hsa-mir-153-1 hsa-mir-3671 hsa-mir-6883 hsa-mir-4635 hsa-mir-7978 hsa-mir-7112 hsa-mir-4739 hsa-mir-6074 hsa-mir-3648-2 hsa-mir-12131 hsa-mir-483 hsa-mir-196b hsa-mir-649 hsa-mir-5004 hsa-mir-1305 hsa-mir-195 hsa-mir-4659b hsa-mir-545 hsa-mir-23a hsa-mir-4648 hsa-mir-4538 hsa-mir-124-3 hsa-mir-1972-1
hsa-mir-3621 hsa-mir-12119 hsa-mir-3926-1 hsa-mir-595 hsa-mir-3188 hsa-mir-320b-1 hsa-mir-6730 hsa-mir-4469 hsa-mir-4304 hsa-mir-222 hsa-mir-4426 hsa-mir-3675 hsa-mir-563 hsa-mir-4539 hsa-mir-3664 hsa-mir-1302-5 hsa-mir-4496 hsa-mir-6860 hsa-mir-548f-3 hsa-mir-4298 hsa-mir-12128 hsa-mir-6770-2 hsa-mir-4711 hsa-mir-4486 hsa-mir-130a
hsa-mir-5708 hsa-mir-4734 hsa-mir-3686 hsa-mir-564 hsa-mir-10400 hsa-mir-3124 hsa-mir-6089-1 hsa-mir-4638 hsa-mir-5705 hsa-mir-101-1 hsa-mir-3915 hsa-mir-3622a hsa-mir-1260b hsa-mir-6794 hsa-mir-5195 hsa-mir-203b hsa-mir-4492 hsa-mir-3934 hsa-mir-3148 hsa-mir-3184 hsa-mir-4674 hsa-mir-10394 hsa-mir-1199 hsa-mir-548o hsa-mir-670
hsa-mir-4444-2 hsa-mir-9-1 hsa-mir-2116 hsa-mir-3190 hsa-mir-335 hsa-mir-1244-4 hsa-mir-4520-2 hsa-mir-4736 hsa-mir-5692c-2 hsa-mir-6076 hsa-mir-4310 hsa-mir-548z hsa-mir-129-1 hsa-mir-5191 hsa-mir-3659 hsa-mir-7846 hsa-mir-4649 hsa-mir-7973-2 hsa-mir-4488 hsa-mir-4671 hsa-mir-4425 hsa-mir-197 hsa-mir-3679 hsa-mir-548ax hsa-mir-5702
hsa-mir-4785 hsa-mir-190a hsa-mir-5707 hsa-mir-4708 hsa-mir-5571 hsa-mir-551a hsa-mir-10395 hsa-mir-575 hsa-mir-6129 hsa-mir-3143 hsa-mir-1915 hsa-mir-4686 hsa-mir-6083 hsa-mir-153-2 hsa-mir-4772 hsa-mir-8078 hsa-mir-130b hsa-mir-1285-2 hsa-mir-3174 hsa-mir-4746 hsa-mir-4442 hsa-mir-296 hsa-mir-3919 hsa-mir-3927 hsa-mir-10396b
hsa-mir-12124 hsa-mir-548f-5 hsa-mir-3714 hsa-mir-301b hsa-mir-3185 hsa-mir-4737 hsa-mir-3180-4 hsa-mir-3150b hsa-mir-3681 hsa-mir-181c hsa-mir-4802 hsa-mir-5700 hsa-mir-6717 hsa-mir-4468 hsa-mir-4324 hsa-mir-126 hsa-mir-4280 hsa-mir-422a hsa-mir-4439 hsa-mir-374b hsa-mir-4513 hsa-mir-1205 hsa-mir-10393 hsa-mir-4251 hsa-mir-4317
hsa-mir-7973-1 hsa-mir-1243 hsa-mir-6077 hsa-mir-8058 hsa-mir-5188 hsa-mir-3197 hsa-mir-223 hsa-mir-4508 hsa-mir-4757 hsa-mir-6724-3 hsa-mir-4696 hsa-mir-4716 hsa-mir-1302-7 hsa-mir-9898 hsa-mir-4437 hsa-mir-1244-2 hsa-mir-1184-2 hsa-mir-6863 hsa-mir-12117 hsa-mir-4683 hsa-mir-4279 hsa-mir-3171 hsa-mir-4759 hsa-mir-1843 hsa-mir-6876
hsa-mir-3180-1 hsa-mir-6737 hsa-mir-129-2 hsa-mir-650 hsa-mir-330 hsa-mir-4530 hsa-mir-12127 hsa-mir-6754 hsa-mir-1184-3 hsa-mir-4516 hsa-mir-4270 hsa-mir-6127 hsa-mir-4740 hsa-mir-6716 hsa-mir-4433a hsa-mir-505 hsa-mir-6724-2 hsa-mir-10523 hsa-mir-26a-1 hsa-mir-4725 hsa-mir-4521 hsa-mir-4803 hsa-mir-603 hsa-mir-639 hsa-mir-4672
hsa-mir-7158 hsa-mir-1302-9 hsa-mir-6859-2 hsa-mir-5684 hsa-mir-7156 hsa-mir-12132 hsa-mir-3183 hsa-mir-4489 hsa-mir-4767 hsa-mir-4692 hsa-mir-3159 hsa-mir-4507 hsa-mir-5590 hsa-mir-4712 hsa-mir-149 hsa-mir-6782 hsa-mir-34a hsa-mir-1234 hsa-mir-4537 hsa-mir-6765 hsa-mir-5694 hsa-mir-8057 hsa-mir-3914-1 hsa-mir-5703 hsa-mir-6510
hsa-mir-4684 hsa-mir-4754 hsa-mir-6784 hsa-mir-1244-3 hsa-mir-4466 hsa-mir-12133 hsa-mir-4260 hsa-mir-10527 hsa-mir-4540 hsa-mir-1302-10 hsa-mir-10396a hsa-mir-5087 hsa-mir-718 hsa-mir-4776-1 hsa-mir-193a hsa-mir-6744 hsa-mir-492 hsa-mir-4526 hsa-mir-6080 hsa-mir-4323 hsa-mir-221 hsa-mir-3925 hsa-mir-12122 hsa-mir-8089 hsa-mir-9-2
hsa-mir-128-2 hsa-mir-3945 hsa-mir-3145 hsa-mir-3180-5 hsa-mir-5093 hsa-mir-12121 hsa-mir-4794 hsa-mir-6792 hsa-mir-3943 hsa-mir-486-1 hsa-mir-421 hsa-mir-4505 hsa-mir-12135 hsa-mir-3180-3 hsa-mir-3661 hsa-mir-4322 hsa-mir-4487 hsa-mir-9986 hsa-mir-1302-3 hsa-mir-10398 hsa-mir-1182 hsa-mir-11401 hsa-mir-4713 hsa-mir-4429 hsa-mir-3196
hsa-mir-7-3 hsa-mir-3678 hsa-mir-3913-1 hsa-mir-885 hsa-mir-219a-1 hsa-mir-1271 hsa-mir-378a hsa-mir-4796 hsa-mir-1184-1 hsa-mir-3199-1 hsa-mir-6090 hsa-mir-3665 hsa-mir-298 hsa-mir-661 hsa-mir-12130 hsa-mir-10392 hsa-mir-8082 hsa-mir-378i hsa-mir-12118 hsa-mir-3649 hsa-mir-1272 hsa-mir-6511a-2 hsa-mir-3908 hsa-mir-4321 hsa-mir-6722
hsa-mir-6872 hsa-mir-497 hsa-mir-6529 hsa-mir-455 hsa-mir-320e hsa-mir-1976 hsa-mir-9902-2 hsa-mir-4479 hsa-mir-1258 hsa-mir-3195 hsa-mir-3180-2 hsa-mir-3178 hsa-mir-12136 hsa-mir-4493 hsa-mir-5186 hsa-mir-342 hsa-mir-4645 hsa-mir-8076 hsa-mir-4667 hsa-mir-548d-2 hsa-mir-3918 hsa-mir-1207 hsa-mir-1179 hsa-mir-6796 hsa-mir-6075
hsa-mir-4522 hsa-mir-365b hsa-mir-1252 hsa-mir-548ao hsa-mir-4289 hsa-mir-7-2 hsa-mir-5787 hsa-mir-5696 hsa-mir-10397 hsa-mir-582 hsa-mir-4316 hsa-mir-4697 hsa-mir-7704 hsa-mir-3650 hsa-mir-1972-2 hsa-mir-151b hsa-mir-6813 hsa-mir-4432 hsa-mir-7845 hsa-mir-4477b hsa-mir-3132 hsa-mir-4678 hsa-mir-3928 hsa-mir-1913 hsa-mir-10399
hsa-mir-181d hsa-mir-3182 hsa-mir-4256 hsa-mir-4660 hsa-mir-6880 hsa-mir-24-2 hsa-mir-606 hsa-mir-10401 hsa-mir-6715b hsa-mir-4531 hsa-mir-8059 hsa-mir-548ak hsa-mir-4464 hsa-mir-5002 hsa-mir-4471 hsa-mir-3202-2 hsa-mir-4710 hsa-mir-5011 hsa-mir-3921 hsa-mir-4420 hsa-mir-3622b hsa-mir-1538 hsa-mir-1302-2 hsa-mir-6736 hsa-mir-9851
hsa-mir-125b-1 hsa-mir-374a hsa-mir-6810 hsa-mir-1206 hsa-mir-27a hsa-mir-4465 hsa-mir-6073 hsa-mir-5698 hsa-mir-4514

Level 2: binding at a promoter supported by high-throughput data (802):
hsa-mir-6866, hsa-mir-3163, hsa-mir-4644, hsa-mir-4698, hsa-mir-1322, hsa-mir-29c, hsa-mir-6845, hsa-mir-4641, hsa-mir-3912, hsa-mir-4485, hsa-mir-4724, hsa-mir-579, hsa-mir-3611, hsa-mir-5000, hsa-mir-3161, hsa-mir-1294, hsa-mir-6752, hsa-mir-6738, hsa-mir-769, hsa-mir-924, hsa-mir-3909, hsa-let-7f-2, hsa-mir-6785, hsa-mir-6769a, hsa-mir-128-1,
hsa-mir-103a-2, hsa-mir-4681, hsa-mir-6747, hsa-mir-4285, hsa-mir-26a-2, hsa-mir-4753, hsa-mir-671, hsa-mir-143, hsa-mir-5706, hsa-mir-3125, hsa-mir-4499, hsa-mir-5582, hsa-mir-3654, hsa-mir-6079, hsa-mir-6513, hsa-mir-616, hsa-mir-484, hsa-mir-6743, hsa-mir-3692, hsa-mir-6894, hsa-mir-4680, hsa-mir-429, hsa-mir-6753, hsa-mir-1262, hsa-mir-6862-1,
hsa-mir-6795, hsa-mir-25, hsa-mir-6817, hsa-mir-3944, hsa-mir-7109, hsa-mir-30a, hsa-mir-708, hsa-mir-7150, hsa-let-7g, hsa-mir-6508, hsa-mir-6801, hsa-mir-7850, hsa-mir-4799, hsa-mir-4787, hsa-mir-148b, hsa-mir-27b, hsa-mir-644a, hsa-mir-6812, hsa-mir-18a, hsa-mir-4666a, hsa-mir-150, hsa-mir-6774, hsa-mir-491, hsa-mir-6741, hsa-mir-2278,
hsa-mir-6862-2, hsa-mir-345, hsa-mir-146a, hsa-mir-3176, hsa-mir-8066, hsa-mir-2277, hsa-mir-4781, hsa-mir-4744, hsa-let-7f-1, hsa-mir-151a, hsa-mir-1255b-2, hsa-mir-6506, hsa-mir-548k, hsa-mir-4765, hsa-mir-6824, hsa-mir-3128, hsa-mir-3170, hsa-mir-6515, hsa-mir-4519, hsa-mir-762, hsa-mir-6815, hsa-mir-6829, hsa-mir-196a-1, hsa-mir-7113, hsa-mir-212,
hsa-mir-4451, hsa-mir-3173, hsa-mir-3154, hsa-mir-623, hsa-mir-3691, hsa-mir-33a, hsa-mir-4659a, hsa-mir-6803, hsa-mir-1539, hsa-mir-3610, hsa-mir-1910, hsa-mir-940, hsa-mir-6825, hsa-let-7a-1, hsa-mir-4747, hsa-mir-642a, hsa-mir-941-2, hsa-mir-4760, hsa-mir-6504, hsa-mir-4307, hsa-mir-8073, hsa-mir-4723, hsa-mir-4533, hsa-mir-7703, hsa-mir-7114,
hsa-mir-200b, hsa-mir-4320, hsa-mir-1227, hsa-mir-6780a, hsa-mir-4436b-1, hsa-mir-548v, hsa-mir-550a-1, hsa-mir-625, hsa-mir-320b-2, hsa-mir-5581, hsa-mir-7161, hsa-mir-7111, hsa-mir-6775, hsa-mir-6766, hsa-mir-22, hsa-mir-4755, hsa-mir-597, hsa-mir-3160-1, hsa-mir-761, hsa-mir-4459, hsa-mir-6858, hsa-mir-6084, hsa-mir-6870, hsa-mir-16-1, hsa-mir-6802,
hsa-mir-103a-1, hsa-mir-1301, hsa-mir-3064, hsa-mir-636, hsa-mir-6763, hsa-mir-6502, hsa-mir-5579, hsa-mir-3158-1, hsa-mir-4511, hsa-mir-7705, hsa-mir-6132, hsa-mir-922, hsa-mir-877, hsa-mir-4637, hsa-mir-4722, hsa-mir-659, hsa-mir-8075, hsa-mir-4769, hsa-mir-7974, hsa-mir-607, hsa-mir-6840, hsa-mir-1200, hsa-mir-3139, hsa-mir-6746, hsa-mir-28,
hsa-mir-548bb, hsa-mir-6871, hsa-mir-3138, hsa-mir-4498, hsa-mir-142, hsa-mir-5687, hsa-mir-2467, hsa-mir-548aq, hsa-mir-181b-2, hsa-mir-1183, hsa-mir-3137, hsa-mir-1281, hsa-mir-6814, hsa-mir-6831, hsa-mir-548c, hsa-mir-580, hsa-mir-8077, hsa-mir-3651, hsa-mir-99b, hsa-mir-6878, hsa-mir-6749, hsa-mir-4701, hsa-mir-6867, hsa-mir-8072, hsa-mir-6838,
hsa-mir-3619, hsa-mir-4733, hsa-mir-641, hsa-mir-502, hsa-mir-3164, hsa-mir-5094, hsa-mir-5092, hsa-mir-6742, hsa-mir-194-2, hsa-mir-6793, hsa-mir-3605, hsa-mir-4763, hsa-mir-4695, hsa-mir-550a-2, hsa-mir-635, hsa-mir-2052, hsa-mir-3978, hsa-mir-5692b, hsa-mir-6833, hsa-mir-6879, hsa-mir-141, hsa-mir-6821, hsa-mir-6823, hsa-mir-619, hsa-mir-6807,
hsa-mir-548ar, hsa-mir-3620, hsa-mir-5096, hsa-mir-548y, hsa-mir-4691, hsa-mir-4738, hsa-mir-6779, hsa-mir-3941, hsa-mir-581, hsa-mir-5189, hsa-mir-6843, hsa-mir-7108, hsa-mir-4461, hsa-mir-1292, hsa-mir-3202-1, hsa-mir-2909, hsa-mir-3939, hsa-mir-6732, hsa-mir-548d-1, hsa-mir-7976, hsa-mir-4534, hsa-mir-6850, hsa-mir-8085, hsa-mir-6797, hsa-mir-612,
hsa-mir-98, hsa-mir-6865, hsa-mir-96, hsa-mir-632, hsa-mir-6728, hsa-mir-6835, hsa-mir-1282, hsa-let-7e, hsa-mir-214, hsa-mir-6516, hsa-mir-628, hsa-mir-6133, hsa-mir-5001, hsa-mir-583, hsa-mir-933, hsa-mir-548n, hsa-mir-3157, hsa-mir-6859-3, hsa-mir-4779, hsa-mir-33b, hsa-mir-6800, hsa-mir-6889, hsa-mir-6081, hsa-mir-5697, hsa-mir-182,
hsa-mir-6733, hsa-mir-551b, hsa-mir-6822, hsa-mir-107, hsa-mir-4312, hsa-mir-5192, hsa-mir-125a, hsa-mir-548t, hsa-mir-938, hsa-mir-4434, hsa-mir-6886, hsa-mir-4449, hsa-mir-5047, hsa-mir-611, hsa-mir-6776, hsa-mir-3153, hsa-mir-6873, hsa-mir-4457, hsa-mir-1908, hsa-mir-1914, hsa-mir-941-1, hsa-mir-6780b, hsa-mir-1244-1, hsa-mir-346, hsa-mir-4745,
hsa-mir-5003, hsa-mir-6885, hsa-mir-658, hsa-mir-621, hsa-mir-4633, hsa-mir-4758, hsa-mir-1909, hsa-mir-4721, hsa-mir-20a, hsa-mir-4653, hsa-mir-6830, hsa-mir-1268b, hsa-mir-6790, hsa-mir-4482, hsa-mir-6768, hsa-mir-5010, hsa-mir-30e, hsa-mir-1289-1, hsa-mir-340, hsa-mir-5695, hsa-mir-4651, hsa-mir-6809, hsa-mir-4793, hsa-mir-1293, hsa-mir-548at,
hsa-mir-664a, hsa-mir-4422, hsa-mir-3936, hsa-mir-3615, hsa-mir-4749, hsa-mir-6735, hsa-mir-558, hsa-mir-6819, hsa-mir-586, hsa-mir-6727, hsa-mir-589, hsa-mir-942, hsa-mir-3662, hsa-mir-6891, hsa-mir-15b, hsa-mir-760, hsa-mir-1469, hsa-mir-4728, hsa-mir-601, hsa-mir-3181, hsa-mir-2355, hsa-mir-6772, hsa-mir-23b, hsa-mir-146b, hsa-mir-3193,
hsa-mir-3136, hsa-mir-6771, hsa-mir-1307, hsa-mir-92a-1, hsa-mir-7706, hsa-mir-4786, hsa-mir-1284, hsa-mir-6852, hsa-mir-6895, hsa-mir-3973, hsa-mir-7106, hsa-mir-6777, hsa-mir-3666, hsa-mir-3613, hsa-mir-620, hsa-mir-155, hsa-mir-3162, hsa-mir-4687, hsa-mir-31, hsa-mir-3194, hsa-mir-1178, hsa-mir-4771-2, hsa-mir-6511b-2, hsa-mir-16-2, hsa-mir-3655,
hsa-mir-4448, hsa-mir-3657, hsa-mir-2110, hsa-mir-4441, hsa-mir-1288, hsa-mir-8086, hsa-mir-7851, hsa-mir-3165, hsa-mir-6739, hsa-mir-4258, hsa-mir-186, hsa-mir-4647, hsa-mir-148a, hsa-mir-425, hsa-mir-6750, hsa-mir-6770-3, hsa-mir-1302-4, hsa-mir-544b, hsa-mir-766, hsa-mir-4804, hsa-mir-556, hsa-mir-647, hsa-mir-5585, hsa-mir-500b, hsa-mir-548e,
hsa-mir-548am, hsa-mir-6844, hsa-mir-6887, hsa-mir-4688, hsa-mir-6881, hsa-mir-6837, hsa-mir-6514, hsa-mir-562, hsa-mir-6756, hsa-mir-183, hsa-mir-5584, hsa-mir-3614, hsa-mir-6869, hsa-mir-6781, hsa-mir-4665, hsa-mir-548u, hsa-mir-3198-2, hsa-mir-1238, hsa-mir-17, hsa-mir-4517, hsa-mir-2861, hsa-mir-626, hsa-mir-5006, hsa-mir-627, hsa-mir-4664,
hsa-mir-6731, hsa-mir-935, hsa-mir-4677, hsa-mir-608, hsa-mir-6826, hsa-mir-4259, hsa-mir-218-1, hsa-mir-6804, hsa-mir-1236, hsa-mir-4424, hsa-mir-588, hsa-mir-4663, hsa-mir-4668, hsa-mir-6786, hsa-mir-6864, hsa-mir-365a, hsa-mir-30c-1, hsa-mir-4700, hsa-mir-6848, hsa-mir-548p, hsa-mir-1180, hsa-mir-3155a, hsa-mir-6759, hsa-mir-6854, hsa-mir-6734,
hsa-mir-100, hsa-mir-7107, hsa-mir-106b, hsa-mir-1204, hsa-let-7a-3, hsa-mir-4748, hsa-mir-7856, hsa-mir-4784, hsa-mir-24-1, hsa-mir-6125, hsa-mir-4632, hsa-mir-4673, hsa-mir-6820, hsa-mir-499a, hsa-mir-30d, hsa-mir-3177, hsa-mir-4515, hsa-mir-6884, hsa-mir-1296, hsa-mir-554, hsa-mir-4427, hsa-mir-4296, hsa-mir-3646, hsa-mir-198, hsa-mir-548ac,
hsa-mir-3618, hsa-mir-548a-3, hsa-mir-193b, hsa-mir-301a, hsa-mir-1254-1, hsa-mir-550a-3, hsa-mir-6839, hsa-mir-4642, hsa-mir-637, hsa-mir-423, hsa-mir-593, hsa-mir-4506, hsa-mir-6748, hsa-mir-4676, hsa-mir-1276, hsa-mir-1343, hsa-mir-1248, hsa-mir-378d-2, hsa-mir-6783, hsa-mir-3142, hsa-mir-339, hsa-mir-29b-2, hsa-mir-5699, hsa-mir-4295, hsa-mir-4658,
hsa-mir-6836, hsa-mir-4646, hsa-mir-454, hsa-mir-6745, hsa-mir-30b, hsa-mir-609, hsa-mir-5089, hsa-mir-1273d, hsa-mir-3179-1, hsa-mir-648, hsa-mir-3135a, hsa-mir-939, hsa-mir-7847, hsa-mir-4999, hsa-mir-548j, hsa-mir-140, hsa-mir-1226, hsa-mir-4523, hsa-mir-4706, hsa-mir-6877, hsa-mir-555, hsa-mir-21, hsa-mir-4800, hsa-mir-145, hsa-mir-5583-2,
hsa-mir-4438, hsa-mir-660, hsa-mir-1303, hsa-mir-6751, hsa-mir-6834, hsa-mir-3116-1, hsa-mir-30c-2, hsa-mir-185, hsa-mir-4685, hsa-mir-3680-2, hsa-mir-4453, hsa-mir-6861, hsa-mir-1304, hsa-mir-324, hsa-mir-6868, hsa-mir-6851, hsa-mir-3134, hsa-mir-132, hsa-mir-203a, hsa-mir-4727, hsa-mir-3115, hsa-mir-5591, hsa-mir-4764, hsa-mir-26b, hsa-mir-576,
hsa-mir-200c, hsa-mir-6719, hsa-mir-4766, hsa-mir-199a-2, hsa-mir-6892, hsa-mir-6806, hsa-mir-6811, hsa-mir-4504, hsa-mir-7-1, hsa-mir-3150a, hsa-mir-6890, hsa-mir-548o-2, hsa-mir-4657, hsa-mir-6787, hsa-mir-3916, hsa-mir-4655, hsa-mir-199a-1, hsa-mir-7110, hsa-mir-3658, hsa-mir-590, hsa-mir-4518, hsa-mir-4756, hsa-mir-553, hsa-mir-1181, hsa-mir-624,
hsa-mir-3942, hsa-mir-744, hsa-mir-1233-2, hsa-mir-3917, hsa-mir-6721, hsa-mir-4795, hsa-mir-548l, hsa-mir-362, hsa-mir-6789, hsa-mir-6847, hsa-mir-578, hsa-mir-943, hsa-mir-3607, hsa-mir-4669, hsa-mir-5009, hsa-mir-6888, hsa-mir-6770-1, hsa-mir-5572, hsa-mir-5690, hsa-mir-6511b-1, hsa-mir-4512, hsa-mir-559, hsa-mir-3609, hsa-mir-8055, hsa-mir-4308,
hsa-mir-1277, hsa-mir-604, hsa-mir-646, hsa-mir-4292, hsa-mir-5091, hsa-mir-3667, hsa-mir-1266, hsa-mir-652, hsa-mir-6762, hsa-mir-6124, hsa-mir-3189, hsa-mir-1231, hsa-mir-4329, hsa-mir-200a, hsa-mir-941-3, hsa-mir-1273c, hsa-mir-4639, hsa-mir-6857, hsa-mir-4480, hsa-mir-95, hsa-mir-6874, hsa-mir-1302-11, hsa-mir-4467, hsa-mir-548an, hsa-mir-5187,
hsa-mir-4474, hsa-mir-188, hsa-mir-4315-1, hsa-mir-4435-1, hsa-mir-6799, hsa-mir-210, hsa-mir-320a, hsa-mir-29b-1, hsa-mir-4470, hsa-mir-6761, hsa-mir-3914-2, hsa-mir-4435-2, hsa-mir-5194, hsa-mir-638, hsa-mir-3140, hsa-mir-548aa-2, hsa-mir-6505, hsa-mir-4775, hsa-mir-326, hsa-mir-375, hsa-mir-6875, hsa-mir-1306, hsa-mir-6805, hsa-mir-1290, hsa-mir-181a-2,
hsa-mir-4315-2, hsa-mir-199b, hsa-mir-1291, hsa-mir-191, hsa-mir-4761, hsa-mir-3680-1, hsa-mir-615, hsa-mir-1245a, hsa-mir-4751, hsa-mir-6882, hsa-mir-4458, hsa-mir-1253, hsa-mir-548s, hsa-mir-378j, hsa-mir-640, hsa-mir-4720, hsa-mir-15a, hsa-mir-634, hsa-mir-3192, hsa-mir-630, hsa-mir-6832, hsa-mir-6740, hsa-mir-19a, hsa-mir-501, hsa-mir-6827,
hsa-mir-548al, hsa-mir-4797, hsa-mir-6509, hsa-mir-6501, hsa-mir-7641-2, hsa-mir-887, hsa-mir-937, hsa-mir-4782, hsa-mir-6893, hsa-mir-591, hsa-mir-1237, hsa-mir-3179-4, hsa-mir-6767, hsa-mir-5090, hsa-mir-378e, hsa-mir-4750, hsa-mir-6855, hsa-mir-6859-1, hsa-mir-19b-1, hsa-mir-561, hsa-mir-6773, hsa-mir-4742, hsa-mir-614, hsa-mir-1285-1, hsa-mir-3653,
hsa-mir-4690, hsa-mir-4709, hsa-mir-3960, hsa-mir-7844, hsa-mir-192, hsa-mir-6816, hsa-mir-3175, hsa-mir-3606, hsa-mir-92b, hsa-mir-600, hsa-mir-4293, hsa-mir-3127, hsa-mir-7160, hsa-let-7i, hsa-mir-574, hsa-mir-4741, hsa-mir-101-2, hsa-mir-3121, hsa-mir-6070, hsa-mir-7843, hsa-mir-1537, hsa-mir-3677, hsa-mir-4640, hsa-mir-3122, hsa-mir-4440,
hsa-mir-3130-2, hsa-mir-3200, hsa-mir-6842, hsa-mir-6726, hsa-mir-4306, hsa-mir-569, hsa-mir-3198-1, hsa-mir-4263, hsa-mir-6778, hsa-mir-5088, hsa-mir-1256, hsa-mir-5588, hsa-mir-378g, hsa-mir-6818, hsa-mir-6729, hsa-mir-29a, hsa-let-7d, hsa-mir-6856, hsa-mir-1233-1, hsa-mir-32, hsa-mir-571, hsa-mir-6791, hsa-mir-6853, hsa-mir-6846, hsa-mir-6849,
hsa-mir-664b, hsa-mir-6755, hsa-mir-532, hsa-mir-1229, hsa-mir-3684, hsa-mir-4654, hsa-mir-8064, hsa-mir-3133, hsa-mir-548au, hsa-mir-4444-1, hsa-mir-3922, hsa-mir-3656, hsa-mir-4326, hsa-mir-4707, hsa-mir-1255a, hsa-mir-613, hsa-mir-4714, hsa-mir-643, hsa-mir-1278, hsa-mir-500a, hsa-mir-941-5, hsa-mir-3146, hsa-mir-6511a-1, hsa-mir-629, hsa-mir-4473,
hsa-mir-548ag-2, hsa-mir-711, hsa-mir-147b, hsa-let-7b, hsa-mir-6808, hsa-mir-941-4, hsa-mir-548aw, hsa-mir-765, hsa-mir-3652, hsa-mir-3940, hsa-mir-6798, hsa-mir-4503, hsa-mir-4774, hsa-mir-1825, hsa-let-7a-2, hsa-mir-93, hsa-mir-6764, hsa-mir-4452, hsa-mir-7854, hsa-mir-3688-2, hsa-mir-6757, hsa-mir-6512, hsa-mir-6758, hsa-mir-5587, hsa-mir-3199-2,
hsa-mir-4730, hsa-mir-4762
